# NFIC (nuclear factor I C)

Organism: Homo sapiens
Source: DoRothEA
Confidence scale: A (highest, curated) to E (lowest, predicted from motifs or co-expression)

Confidence A, negative mode of regulation (3):
CYP1A1, ITGA5, MATN1

Confidence A, positive mode of regulation (25):
ALAS1 C4BPB COL18A1 COL1A1 CSH1 CYP17A1 FABP7 GFAP GTF3C1 GTF3C2 GUCY1B1 HMGB1 HSD11B2 JUN MYC POLD2 POLE2 PROC SLC2A4 SLC34A2 SMUG1 TFAP2A TFPI2 TP53 VWF
